membrane depolarization during bundle of His cell action potential
Canis lupus familiaris, Gene Ontology annotations

The process in which bundle of His cardiac muscle cell membrane potential changes in the depolarizing direction from the negative resting potential towards the positive membrane potential that will be the peak of the action potential.

Identifier: GO:0086048
Synonyms: membrane depolarization during bundle of His cardiac muscle cell action potential
Parent terms: is a membrane depolarization during cardiac muscle cell action potential; part of bundle of His cell action potential
Aspect: biological process
Evidence codes: IEA electronic annotation

Genes annotated directly (2):
- CACNA2D1 (calcium voltage-gated channel auxiliary subunit alpha2delta 1): involved in, IEA
- SCN5A (sodium voltage-gated channel alpha subunit 5): involved in, IEA
